Organism: Homo sapiens
Source: Rat Genome Database disease ontology annotations
Evidence codes: IAGP association of genotype and phenotype

Genes annotated directly (1):
- NSUN6 (NOP2/Sun RNA methyltransferase 6): IAGP from ClinVar; IAGP from OMIM; IAGP from ClinVar PMID:25741868; 1 more

Disease: autosomal recessive intellectual developmental disorder 82
An autosomal recessive intellectual developmental disorder characterized by global developmental delay with motor and speech delay, variably impaired intellectual development, and behavioral abnormalities has material basis in homozygous mutation in the NSUN6 gene on chromosome 10p12.
Identifier: DOID:0060947
Parent terms: is a autosomal recessive intellectual developmental disorder
